GO0042791 5s class rrna transcription from rna polymerase iii type 1 promoter
Homo sapiens, miEAA, miRWalk GO mature

microRNAs (29):
hsa-miR-877-3p, hsa-miR-24-3p, hsa-let-7e-5p, hsa-miR-598-3p, hsa-miR-222-3p, hsa-let-7c-5p, hsa-miR-324-5p, hsa-miR-615-3p, hsa-miR-484, hsa-miR-124-3p, hsa-miR-1260b, hsa-miR-320a-3p, hsa-miR-331-3p, hsa-miR-652-3p, hsa-miR-16-5p, hsa-miR-122-5p, hsa-miR-7-5p, hsa-miR-941, hsa-miR-34a-5p, hsa-miR-30a-5p, hsa-miR-1296-5p, hsa-miR-30c-5p, hsa-miR-760, hsa-let-7b-5p, hsa-miR-1-3p,
hsa-let-7a-5p, hsa-miR-10a-5p, hsa-miR-92a-3p, hsa-miR-935
